Gene set: PMC7764689 F3
Species: Homo sapiens
Database: Enrichr library PFOCR Pathways 2023
Study: PMC7764689
Set type: genes read from a pathway figure of a published paper
Resource: https://pfocr.wikipathways.org/

Genes (9):
CAV2, CTSD, HSPB1, KPNB1, MAK, PXN, RPS6, TNC, VIM
